Organism: Macaca mulatta
Source: Gene Ontology annotations
Aspect: biological process
Evidence codes: IEA electronic annotation

Genes annotated directly: involved in, IEA (4):
C1QBP, DHX58, RIOK3, TKFC

GO term: negative regulation of MDA-5 signaling pathway
Any process that stops, prevents, or reduces the frequency, rate or extent of the series of the MDA-5 signaling pathway.
Identifier: GO:0039534
Synonyms: negative regulation of IFIH1 signaling pathway; negative regulation of MDA-5 signalling pathway; negative regulation of MDA5 signaling pathway; negative regulation of melanoma differentiation-associated gene 5 signaling pathway
Parent terms: is a negative regulation of cytoplasmic pattern recognition receptor signaling pathway; is a regulation of MDA-5 signaling pathway
Regulates: negatively regulates MDA-5 signaling pathway
